# ZNF3 (zinc finger protein 3)

Organism: Homo sapiens
Source: ChEA3 tissue library, innate immunity
Content: genes co-expressed with the factor in samples of this tissue

Co-expressed genes (300):
RP11-156P1.2 AC138645.1 DMBT1L1 PPIAP20 KRT17P7 CDC20 ZNF550 PCNPP1 C4orf50 TROAP MOCS3 AC114755.7 ZNF736P9Y RP11-585F1.8 RTBDN PTTG1 RP11-349G13.1 RP5-961K14.1 RPL7P46 TRGVB RP11-351O1.4 DUTP2 RP11-507K13.6 S100G DYNLL1P7
MTATP6P23 MTCO1P23 SLC25A6P3 HMGB3P6 MTCO2P23 SNRPEP7 RP11-252I14.2 RP11-746M1.8 RP11-134E15.1 RP11-120J4.1 GAPDHP45 SPTLC1P5 KANSL2 CTB-88F18.4 RP11-5G18.2 RP1-181J22.1 RP5-1049G16.4 RP11-368P15.1 RP11-413E1.2 OSTCP6 PSMA2P3 WDR87 AC013267.1 CTD-3105H18.4 RP11-278L15.7
RP11-361F15.5 RP1-34B20.4 AC009120.3 ENPP7P1 CTD-3107M8.2 EXD1 MC5R RP11-113K21.1 HNRNPA1P70 BCAS2P1 HELB KRT17P5 DEPDC1B GAPDHS ACTBP12 ALOX12P2 KIF20A TTLL2 CIDEC RP13-383K5.4 RP11-707G14.8 RP1-209B5.2 CCNB2P1 NLRP5 KIF24
ATP8B5P RP1-28C20.1 CTC-281F24.2 RP11-490D19.8 CHCHD2P11 RP11-139K1.2 SNRPGP18 NDUFA9P1 IRX4 L34079.2 RP3-401D24.1 RP11-26H16.1 RPSAP57 ZUP1 UNC5CL ST13P11 ARSF CTD-2518G19.1 DPPA2 FRG1GP PMS2P9 PRSS16 AC093106.4 CTD-3105H18.14 RP1-232L24.4
RP11-3L10.3 AMY1A PTTG3P RP11-79P5.3 SLC4A1APP1 AC025750.5 AC002069.5 COX19 CCNB2 HMGB2 AMY1B HNRNPA1P61 PGAM1P10 HMGN2P32 RPL23AP63 ZNF625 RPL7P33 EFCAB10 RP11-119H12.1 IFITM9P HMGB2P1 HMGN2 RP11-40H20.5 NEK2 RP11-467I20.3
CENPE RP11-799D4.1 ZNF723 RP11-46A10.8 PIGW AKR7L RP11-430C7.2 VSX1 RP11-420H19.3 ZNF45 RP11-343C2.9 FAM24B RP11-641C17.2 ZNF845 MEAK7 SSX1 AC129778.2 AC104843.3 COX7B2 CTD-2583A14.10 FRG1DP SCMH1 PPP1R1C ANAPC1P1 SLC36A3
PMPCB AC243945.1 CCNB1IP1 RPSAP43 ARL4AP2 RP11-475E11.2 RPS24P6 DHODH RP4-612B15.2 RPL29P25 CTD-3105H18.18 CBY3 RP11-509M23.1 RP11-599J14.2 ZNF732 COPS6 NCAPG TCAM1P ZNF890P PRDM9 KRTAP9-6 NKPD1 RP1-273G13.1 GUSBP2 KIF4A
AC254944.1 GAPDHP20 PRIM2 HMGB1P1 RP11-506B6.7 ANKRD20A8P RP11-1396O13.2 KIFC1 ZNF669 CTD-2290C23.1 C20orf204 CRNKL1 AC007325.1 RP11-522B15.6 UBE2CP2 GAPDHP23 RBM34 FSD2 TRIP13 H3C4 RP11-344P13.3 ZNF304 YY1AP1 CH17-264B6.4 NR1I3
SLC35G2 RBMX KLHDC4 TIPIN HNRNPA1P2 OR7A5 ZIK1 ZDHHC22 RNF26 HNRNPA1P37 PTGES3L SNRPA1 RIMBP2 POLB OFD1P17 CTA-351J1.1 POLR1G AL360294.1 DGKE PPIAP32 ENAM PMS2P5 ZKSCAN3 C11orf71 RNF8
AC004453.8 CILK1 ACP6 ZNF461 IGLV1-47 LRRC14B DPH2 TM4SF18 DNAJC12 STMN1 SPDYE20P GGT6 HPR ZBTB35 CAPN13 LETMD1 CTC-539A10.7 C6orf58 WDR73 RPL31P52 SPRYD4 RNF138P1 GTF2IP6 ASXL1 AACS
RHOQP1 PLSCR2 NPRL2 TTF1 SERPINA2 RP11-562A8.1 SUB1 AC068134.10 RP11-403I13.10 RUMY4 AC019181.3 GTF2IP2 ACTG1P16 ATP8A2P3 FDPSP6 KRTAP5-4 RP11-777F6.3 RP11-280O24.3 RP11-322D14.1 PARPBP TMEM256P2 RP11-775L16.1 KNG1 DUX4L16 RP11-263C24.3
POM121L6P CDCA8 PHTF1 TAS2R43 RP11-106D4.3 AC141272.1 POU5F1P4 WDR89 IGHV3-11 POM121L14P HLA-Z KRT72 ZNF705B EVX1 CIMIP2C AC016694.2 SKP2 ZNF29P RP11-70K10.2 CLK3P2 RP5-892G5.2 ADH1B RP11-526K21.2 TRAV18 RP11-361M10.3
